# PRL and CSH Action in Mammary Gland

Organism: Homo sapiens
Source: Enrichr library Elsevier Pathway Collection
Set type: genes taking part in a curated pathway
Resource: http://www.transgene.ru/disease-pathways/

Genes (14):
- CCND1 (cyclin D1)
- CSH1 (chorionic somatomammotropin hormone 1)
- CSH2 (chorionic somatomammotropin hormone 2)
- CSN2 (casein beta)
- FASN (fatty acid synthase)
- JAK2 (Janus kinase 2)
- LALBA (lactalbumin alpha)
- MYC (MYC proto-oncogene, bHLH transcription factor)
- PRL (prolactin)
- PRLR (prolactin receptor)
- STAT1 (signal transducer and activator of transcription 1)
- STAT3 (signal transducer and activator of transcription 3)
- STAT5A (signal transducer and activator of transcription 5A)
- STAT5B (signal transducer and activator of transcription 5B)
